Organism: Homo sapiens
Source: Harmonizome dataset HMDB Metabolites of Enzymes
Set type: metabolite
Association: protein-metabolite associations by manual literature curation
Measurement: association by literature curation

Genes (34):
APOC3, PNLIPRP1, CPT2, PNPLA4, MGLL, P4HB, CD36, APOA5, MOGAT1, MOGAT3, PNPLA3, CEL, PNLIPRP2, APOB, DGAT2, LPL, DGAT1, CPT1A, MOGAT2, LIPC, LIPA, LIPF, MTTP, LIPE, CPT1B,
APOA4, SLC27A1, APOE, APOA1, PNLIP, LIPG, PLB1, CETP, CES1

Set: TG(16:0/18:0/20:3n6)
Link: http://www.hmdb.ca/metabolites/HMDB43929
